Organism: Homo sapiens
Source: Gene Ontology annotations
Aspect: biological process
Evidence codes: IMP mutant phenotype

Genes annotated directly (1):
- CHRNB1 (cholinergic receptor nicotinic beta 1 subunit): involved in, IMP PMID:8651643

Further genes annotated to more specific terms (20):
- APOE (apolipoprotein E)
- CDH2 (cadherin 2)
- DLG4 (discs large MAGUK scaffold protein 4)
- DNAJA3 (DnaJ heat shock protein family (Hsp40) member A3)
- EPHB2 (EPH receptor B2)
- FNTA (farnesyltransferase, CAAX box, subunit alpha)
- GPHN (gephyrin)
- LHFPL4 (LHFPL tetraspan subfamily member 4)
- LRP4 (LDL receptor related protein 4)
- LRRC4 (leucine rich repeat containing 4)
- MUSK (muscle associated receptor tyrosine kinase)
- NLGN1 (neuroligin 1)
- NLGN2 (neuroligin 2)
- NLGN3 (neuroligin 3)
- NRXN1 (neurexin 1)
- NRXN2 (neurexin 2)
- RAPSN (receptor associated protein of the synapse)
- RELN (reelin)
- SHANK3 (SH3 and multiple ankyrin repeat domains 3)
- SHISA7 (shisa family member 7)

GO term: postsynaptic membrane organization
A process which results in the assembly, arrangement of constituent parts, or disassembly of a postsynaptic membrane, the specialized area of membrane facing the presynaptic membrane on the tip of the nerve ending and separated from it by a minute cleft (the synaptic cleft).
Identifier: GO:0001941
Synonyms: post-synaptic membrane organization; postsynaptic membrane organisation
Parent terms: is a membrane organization; part of postsynapse organization
Child terms with annotated genes: skeletal muscle acetylcholine-gated channel clustering (5); glycine receptor clustering (1); postsynaptic membrane assembly (8); gamma-aminobutyric acid receptor clustering (4); AMPA glutamate receptor clustering (4); NMDA glutamate receptor clustering (5); guanylate kinase-associated protein clustering (2); postsynaptic density protein 95 clustering (6)
